Organism: Homo sapiens
Source: Gene Ontology annotations
Aspect: molecular function
Evidence codes: IBA biological aspect of ancestor; IDA direct assay; IEA electronic annotation; IMP mutant phenotype; ISS sequence or structural similarity; TAS traceable author statement

Genes annotated directly (10):
- SLC25A29 (solute carrier family 25 member 29): enables, IMP PMID:19287344; TAS; IEA
- SLC3A1 (solute carrier family 3 member 1): enables, TAS PMID:8054986
- SLC66A1 (solute carrier family 66 member 1): enables, TAS; ISS; IEA
- SLC66A1LP (solute carrier family 66 member 1 like, pseudogene): enables, IEA
- SLC7A1 (solute carrier family 7 member 1): enables, IDA (has target start location external side of plasma membrane; has target end location cytoplasmic side of plasma membrane; occurs in basolateral plasma membrane; part of lysine transport; has input lysine) PMID:11891586; IMP (occurs in retinal pigment epithelial cell; has target start location external side of plasma membrane; has target end location cytoplasmic side of plasma membrane; has input ornithine; part of ornithine transport) PMID:17197568
- SLC7A2 (solute carrier family 7 member 2): enables, TAS PMID:8954799
- SLC7A3 (solute carrier family 7 member 3): enables, IEA
- SLC7A4 (solute carrier family 7 member 4): enables, TAS PMID:9598310
- SLC7A6 (solute carrier family 7 member 6): enables, IMP (occurs in retinal pigment epithelial cell; has target start location external side of plasma membrane; has target end location cytoplasmic side of plasma membrane; has input ornithine; part of ornithine transport) PMID:17197568
- SLC7A7 (solute carrier family 7 member 7): enables, IBA; IEA

Further genes annotated to more specific terms (11):
- SLC7A9 (solute carrier family 7 member 9)
- SLC38A3 (solute carrier family 38 member 3)
- SLC25A15 (solute carrier family 25 member 15)
- SLC38A4 (solute carrier family 38 member 4)
- SLC15A4 (solute carrier family 15 member 4)
- SLC25A2 (solute carrier family 25 member 2)
- SLC22A2 (solute carrier family 22 member 2)
- SLC38A5 (solute carrier family 38 member 5)
- TMEM44 (transmembrane protein 44)
- SLC47A1 (solute carrier family 47 member 1)
- SLC38A9 (solute carrier family 38 member 9)

GO term: basic amino acid transmembrane transporter activity
Enables the transfer of basic amino acids from one side of a membrane to the other. Basic amino acids have side chains with a positive charge at pH 7.3.
Identifier: GO:0015174
Synonyms: basic amino acid permease activity
Parent terms: is a amino acid transmembrane transporter activity
Child terms with annotated genes: high-affinity basic amino acid transmembrane transporter activity (1); L-histidine transmembrane transporter activity (5); L-lysine transmembrane transporter activity (11); L-arginine transmembrane transporter activity (16); broad specificity neutral L-amino acid:basic L-amino acid antiporter activity (1)
